Signature: Viral_Zafrakas07_14genes
Species: Homo sapiens
Database: GeneSigDB
Description: Table I. Up-regulated genes and ESTs in all 16 comparisons.
Tissue: Viral
Study organism: Human
Platform: affy_U133A
Source paper: PMID 18288381, Table11

Genes (9):
CPVL IGKC JCHAIN LTBP2 MYH11 PLPP3 RARRES1 SYNPO2 TAGLN
